# Slc46 folate transporter-like family (SLC46)

Organism: Drosophila melanogaster
Source: FlyBase gene groups

Members (8):
- CG15553 (uncharacterized protein)
- CG15890 (uncharacterized protein)
- CG30344 (uncharacterized protein)
- CG30345 (uncharacterized protein)
- CG31321 (uncharacterized protein)
- CG42514 (uncharacterized protein)
- CG8008 (uncharacterized protein)
- CG8046 (uncharacterized protein)

Identifier: FBgg0000659
Parent terms: subgroup of Transmembrane carrier proteins (SLC)
